Organism: Homo sapiens
Source: Gene Ontology annotations
Aspect: biological process
Evidence codes: IDA direct assay; IEA electronic annotation; IMP mutant phenotype

Genes annotated directly (4):
- PDGFD (platelet derived growth factor D): involved in, IEA
- AIF1 (allograft inflammatory factor 1): involved in, IDA (occurs in vascular associated smooth muscle cell) PMID:22116621
- MDK (midkine): involved in, IMP PMID:10683378
- LPAR1 (lysophosphatidic acid receptor 1): involved in, IEA

GO term: positive regulation of smooth muscle cell chemotaxis
Any process that activates or increases the frequency, rate, or extent of smooth muscle cell chemotaxis.
Identifier: GO:0071673
Synonyms: up regulation of smooth muscle cell chemotaxis; up-regulation of smooth muscle cell chemotaxis; upregulation of smooth muscle cell chemotaxis
Parent terms: is a positive regulation of smooth muscle cell migration; is a positive regulation of chemotaxis; is a regulation of smooth muscle cell chemotaxis
Regulates: positively regulates smooth muscle cell chemotaxis
